RNA surveillance
Rattus norvegicus, Gene Ontology annotations

A process that identifies and degrades defective or aberrant RNAs.

Identifier: GO:0071025
Synonyms: aberrant RNA catabolic process; RNA quality control
Parent terms: is a RNA catabolic process
Child terms with annotated genes: cytoplasmic RNA surveillance (2); nuclear RNA surveillance (37); tRNA surveillance (7)
Aspect: biological process
Evidence codes: IEA electronic annotation; ISO sequence orthology; ISS sequence or structural similarity

Genes annotated directly (2):
- Gtpbp1 (GTP binding protein 1): involved in, ISS; IEA; ISO
- Pelo (pelota mRNA surveillance and ribosome rescue factor): involved in, IEA

Further genes annotated to more specific terms (40):
- Exosc2 (exosome component 2)
- Rbx1 (ring-box 1)
- Exosc6 (exosome component 6)
- Ppp2ca (protein phosphatase 2 catalytic subunit alpha)
- Magoh (mago homolog, exon junction complex subunit)
- Supv3l1 (Suv3 like RNA helicase)
- Ints15 (integrator complex subunit 15)
- Ints10 (integrator complex subunit 10)
- Ints5 (integrator complex subunit 5)
- Exosc8 (exosome component 8)
- Swt1 (SWT1 RNA endoribonuclease homolog)
- Ints1 (integrator complex subunit 1)
- Xrn1 (5'-3' exoribonuclease 1)
- Exosc3 (exosome component 3)
- Zc3h4 (zinc finger CCCH-type containing 4)
- Wdr82 (WD repeat domain 82)
- Dis3 (DIS3 exosome endoribonuclease and 3'-5' exoribonuclease)
- Exosc4 (exosome component 4)
- Myef2 (myelin expression factor 2)
- Ints8 (integrator complex subunit 8)
- Rexo2 (RNA exonuclease 2)
- Ints2 (integrator complex subunit 2)
- Zcchc7 (zinc finger CCHC-type containing 7)
- Ints6 (integrator complex subunit 6)
- Ints3 (integrator complex subunit 3)
- Ints7 (integrator complex subunit 7)
- Magohb (mago homolog B, exon junction complex subunit)
- Ppp2r1a (protein phosphatase 2 scaffold subunit A alpha)
- Ints14 (integrator complex subunit 14)
- Hnrnpm (heterogeneous nuclear ribonucleoprotein M)
- Dxo (decapping exoribonuclease)
- Ints9 (integrator complex subunit 9)
- Ints11 (integrator complex subunit 11)
- Trnt1 (tRNA nucleotidyl transferase 1)
- Armc5 (armadillo repeat containing 5)
- Exosc9 (exosome component 9)
- Ints4 (integrator complex subunit 4)
- Ints12 (integrator complex subunit 12)
- Ints13 (integrator complex subunit 13)
- Exosc10 (exosome component 10)
